# Rad9b

Organism: Mus musculus
Source: miEAA, miRTarBase mature

microRNAs (2):
- mmu-miR-15a-5p
- mmu-miR-9-5p
